Organism: Homo sapiens
Source: miEAA, miRPathDB GO Molecular function mature

microRNAs (4):
hsa-miR-3201, hsa-miR-424-3p, hsa-miR-451a, hsa-miR-4710

microRNA set: ion channel activity
